Organism: Rattus norvegicus
Source: Gene Ontology annotations
Aspect: molecular function
Evidence codes: IEA electronic annotation; ISO sequence orthology; ISS sequence or structural similarity

Genes annotated directly: enables, ISS; IEA; ISO (4):
Cbr1, Cbr1l2, Akr1a1, Cbr1l1

GO term: S-nitrosoglutathione reductase (NADPH) activity
Catalysis of the reaction: H+ + NADPH + S-nitrosoglutathione = NADP+ + S-(hydroxysulfenamide)glutathione.
Identifier: GO:0160163
Parent terms: is a oxidoreductase activity, acting on the CH-OH group of donors, NAD or NADP as acceptor
